Organism: Mus musculus
Source: Enrichr library MGI Mammalian Phenotype Level 4 2024
Set type: genes associated with a phenotype
Resource: http://www.informatics.jax.org/

Genes (29):
Eif4ebp1 Ecscr Irx3 Sat1 Lpin1 Cyth3 SERPINA3 Ccdc92 Dbi Tchp Lipe Coprs Adig Fgf21 G0s2 Jmjd8 Plin3 Akr1b10 Ffar4 Pck1 Bscl2 Arhgef11 Prdx3 Sorbs1 Nr2c2
Apmap Aqp7 Pparg Ncor2

Gene list: Abnormal White Adipose Tissue Physiology MP:0005670
